GO term: establishment of protein localization
Species: Canis lupus familiaris
Database: Gene Ontology annotations
Description: The directed movement of a protein to a specific location.
Identifier: GO:0045184
Synonyms: establishment of protein localisation; protein positioning; protein recruitment
Parent terms: is a establishment of localization
Child terms with annotated genes: protein targeting (145); protein transport (569); establishment of protein localization to extracellular region (49); establishment of protein localization to juxtaparanode region of axon (1); establishment of protein localization to organelle (252); establishment of protein localization to membrane (175)
Aspect: biological process
Further genes annotated only to more specific terms: 698
Evidence codes: IBA biological aspect of ancestor; IEA electronic annotation

Genes annotated directly (1):
- CEP55 (centrosomal protein 55): involved in, IBA; IEA

Genes annotated directly: involved in, IEA (20):
- AKAP3 (A-kinase anchoring protein 3)
- ANK3 (ankyrin 3)
- AP1M2 (adaptor related protein complex 1 subunit mu 2)
- AP4E1 (adaptor related protein complex 4 subunit epsilon 1)
- CHMP2A (charged multivesicular body protein 2A)
- CORO1C (coronin 1C)
- ELFN1 (extracellular leucine rich repeat and fibronectin type III domain containing 1)
- ELFN2 (extracellular leucine rich repeat and fibronectin type III domain containing 2)
- FRMPD1 (FERM and PDZ domain containing 1)
- HINFP (histone H4 transcription factor)
- IFT122 (intraflagellar transport 122)
- IST1 (IST1 factor associated with ESCRT-III)
- KIF13A (kinesin family member 13A)
- KIF13B (kinesin family member 13B)
- NLGN1 (neuroligin 1)
- PHLDB2 (pleckstrin homology like domain family B member 2)
- PML (PML nuclear body scaffold)
- PRICKLE1 (prickle planar cell polarity protein 1)
- RCC2 (regulator of chromosome condensation 2)
- WDPCP (WD repeat containing planar cell polarity effector)
